spindle localization
Xenopus tropicalis, Gene Ontology annotations

Any process in which is the spindle is transported to, and/or maintained in, a specific location.

Identifier: GO:0051653
Synonyms: establishment and maintenance of spindle localization; spindle localisation
Parent terms: is a cell cycle process; is a organelle localization
Child terms with annotated genes: establishment of spindle localization (22)
Aspect: biological process
Evidence codes: IBA biological aspect of ancestor

Genes annotated directly (1):
- kash5 (KASH domain containing 5): involved in, IBA

Further genes annotated to more specific terms (22):
- clasp1 (cytoplasmic linker associated protein 1)
- spire1 (spire-type actin nucleation factor 1)
- nde1 (nudE neurodevelopment protein 1)
- dennd1b (DENN/MADD domain containing 1B)
- dctn1 (dynactin subunit 1)
- LOC100485551 (protein spire homolog 1)
- spire2 (spire-type actin nucleation factor 2)
- nusap1 (nucleolar and spindle associated protein 1)
- pafah1b1 (platelet activating factor acetylhydrolase 1b regulatory subunit 1)
- spdl1 (spindle apparatus coiled-coil protein 1)
- ankfn1 (ankyrin repeat and fibronectin type III domain containing 1)
- ndel1 (nudE neurodevelopment protein 1 like 1)
- dnhd1 (dynein heavy chain domain 1)
- gpsm1 (G-protein signaling modulator 1)
- ankfn1l (ankyrin repeat and fibronectin type III domain containing 1 like)
- llgl1 (LLGL1, scribble cell polarity complex component)
- llgl2 (LLGL2, scribble cell polarity complex component)
- numa1 (nuclear mitotic apparatus protein 1)
- cdk5rap2 (CDK5 regulatory subunit associated protein 2)
- mapre1 (microtubule associated protein RP/EB family member 1)
- mtrr (5-methyltetrahydrofolate-homocysteine methyltransferase reductase)
- gpsm2 (G-protein signaling modulator 2)
